c2h2
Homo sapiens, Harmonizome dataset GeneRIF Biological Term Annotations

Set type: biological term
Association: gene-biological term associations from literature-supported statements describing functions of genes
Measurement: association by literature curation

Genes (8):
OVOL3, OVOL2, OVOL1, FAM170A, ZNF425, VCP, DPF2, EEA1
